MP_ABNORMAL_ECTOPLACENTAL_CAVITY_MORPHOLOGY
Mus musculus, MSigDB 2026.2.Mm, Mammalian Phenotype Ontology

any structural anomaly of the closed space within the ectoplacental cone, formed by the fusion of the parts of the amniotic fold that separate it from the amniotic cavity

Exact source: MP:0011202

Members (13):
Arfrp1, Exosc1, Hnf1b, Prmt1, Rab10, Rangap1, Suz12, Tfap2c, Tln1, Trim28, Tsix, Washc1, Wasl
